cerebral palsy
Xenopus tropicalis, Alliance of Genome Resources disease annotations

A brain disease that is caused by damage to the motor control centers of the developing brain during pregnancy, during childbirth or after birth, which affects muscle movement and balance.

Identifier: DOID:1969
Synonyms: congenital cerebral palsy; CP; infantile cerebral palsy
Parent terms: is a Chronic Brain Damage
Child terms with annotated genes: spastic cerebral palsy (14); Renpenning syndrome (1)
Evidence codes: IEA electronic annotation

Associated genes (6):
- add1 (adducin 1): implicated via orthology, IEA based on hts (Dme)
- agap1 (ArfGAP with GTPase domain, ankyrin repeat and PH domain 1): implicated via orthology, IEA based on agap1 (Dre)
- alox5ap (arachidonate 5-lipoxygenase activating protein): implicated via orthology, IEA based on ALOX5AP (Hsa)
- aif1l (allograft inflammatory factor 1-like): marker via orthology, IEA based on Aif1 (Rno)
- add2 (adducin 2): implicated via orthology, IEA based on hts (Dme)
- add3 (adducin 3): implicated via orthology, IEA based on hts (Dme)

Further genes annotated to more specific terms (12):
wdr45b, sec31a, ap4m1, ap4b1, ap4s1, kank1, gad1, ap4e1, pqbp1, gad1.2, gad2, hpdl
